Organism: Homo sapiens
Source: miEAA, miRWalk GO mature

microRNAs (18):
- hsa-miR-126-3p
- hsa-let-7b-5p
- hsa-miR-100-5p
- hsa-miR-124-3p
- hsa-miR-454-3p
- hsa-miR-375-3p
- hsa-miR-19b-3p
- hsa-miR-24-3p
- hsa-miR-34a-5p
- hsa-miR-1-3p
- hsa-miR-130b-3p
- hsa-let-7e-5p
- hsa-miR-423-3p
- hsa-miR-98-5p
- hsa-miR-26b-5p
- hsa-miR-324-5p
- hsa-miR-33a-5p
- hsa-miR-378a-5p

microRNA set: GO0032486 rap protein signal transduction
